GO term: observational learning
Species: Rattus norvegicus
Database: Gene Ontology annotations
Description: Learning that occurs through observing the behavior of others.
Identifier: GO:0098597
Parent terms: is a learning
Child terms with annotated genes: imitative learning (8)
Aspect: biological process
Evidence codes: ISO sequence orthology

Genes annotated directly (2):
- Nf1 (neurofibromin 1): acts upstream of or within, ISO
- Pak1 (p21 (RAC1) activated kinase 1): acts upstream of or within, ISO

Further genes annotated to more specific terms (8):
Cntnap2, Foxp2, Htt, Kiaa0319, Nrxn1, Nrxn2, Shank3, Stra6
